Primary biliary cirrhosis
Homo sapiens, Enrichr library Rare Diseases AutoRIF ARCHS4 Predictions

Set type: genes associated with a disease
Resource: https://amp.pharm.mssm.edu/geneshot/

Genes (200):
ABCD1, ACP5, ACSL1, ADA2, ADORA2A, ADPRH, AMPD3, ANPEP, ANXA11, APOL3, APOL6, ARAP1, BCL3, C1QA, C1QC, C2, C3AR1, CAPG, CASP5, CCR1, CCR5, CCRL2, CD14, CD163, CD274,
CD4, CD40, CD53, CD68, CEBPB, CH507-9B2.1, CHMP4B, CMKLR1, CREG1, CSF1R, CTSB, CTSD, CTSH, CTSS, CTSZ, CXCL16, CYBA, CYP27A1, CYTH1, DHX58, DRAM1, EFHD2, EHBP1L1, EHD1, ELF4,
ELL, EMILIN2, EPSTI1, FCER1G, FCGRT, FERMT3, FLVCR2, FTL, FURIN, GAK, GBP2, GM2A, GPR132, GPR84, GRAMD1A, GRN, HCK, HCLS1, HELZ2, HEXB, HLA-A, HLA-DRB1, ICAM1, IER3, IFI30,
IFI35, IFIH1, IFNGR2, IL10RA, IL13RA1, IL15RA, IL1RN, IL27, IL4R, IRAK2, IRF5, KCNQ1, LACTB, LAMP1, LAP3, LAPTM5, LCP2, LGALS9, LGMN, LILRB1, LILRB2, LILRB4, LILRB5, LITAF, LYN,
MAN2B1, MAP2K3, MAPKAPK2, METRNL, MGAT1, MMP19, MMP9, MOB3C, MSC, MVP, MYO1G, MYO9B, NCF2, NCKAP1L, NFKB1, NFKB2, NFKBIE, NINJ1, NOD2, NPL, NR1H3, NUCB1, OAS1, OAS2, OASL,
OGFR, OSCAR, PARP10, PARP12, PARP14, PFKFB3, PIK3AP1, PIK3R5, PILRA, PIM3, PLAUR, PLEKHO1, PLEKHO2, PPP1R18, PRKCD, PSAP, PTPN1, RAB20, RAB7B, RAPGEF1, RELB, RHOG, RIPK1, RNF19B, RPS6KA1,
SBNO2, SECTM1, SELENOP, SH3BP1, SIGLEC1, SIGLEC9, SIRPA, SLAMF1, SLAMF7, SLC15A3, SLC2A6, SLC43A2, SLC7A7, SOCS1, SOCS3, SPHK1, SPI1, SPSB1, SQOR, SRC, STAB1, STAT5A, STAT6, STX11, STXBP2,
TAP1, TCIRG1, TEP1, THEMIS2, TICAM1, TLR2, TMBIM1, TMEM127, TNF, TNFAIP2, TNFAIP8, TNFRSF14, TNFRSF1B, TNIP1, TOM1, TPP1, TRAF1, TRIM25, TYMP, TYROBP, UNC93B1, VASP, XXBAC-BPG116M5.17, ZC3H12A, ZNFX1
